Organism: Schizosaccharomyces pombe
Source: PomBase single-locus phenotype annotations

Genes whose perturbation gives this phenotype (21):
- int6 (translation initiation factor): int6delta (deletion, microscopy) PMID:12553909
- cdc17 (ATP-dependent DNA replication ligase Cdc17): cdc17-66-175 (partial_amino_acid_deletion, Not assayed or wild type, microscopy) PMID:14752051; cdc17-1-175/deltaNLS (amino_acid_deletion_and_mutation, Not assayed or wild type, microscopy) PMID:14752051
- cyr1 (adenylate cyclase): cyr1delta (deletion, microscopy) PMID:38598031
- cpc2 (40S ribosomal protein RACK1): cpc2delta (deletion, microscopy) PMID:10805744
- cut15 (karyopherin alpha Cut15): cut15-122 (amino_acid_mutation, Knockdown, microscopy) PMID:9740803
- moe1 (translation initiation factor eIF3d): moe1delta (deletion, microscopy) PMID:12553909
- yip11 (SMN complex subunit Yip11/Gem2): yip11+ (wild_type, Overexpression, microscopy) PMID:26098872
- fep1 (Fe-sensing transcription factor Fep1): fep1-5-261 (partial_amino_acid_deletion, Not assayed or wild type, microscopy) PMID:15866870
- pcr1 (DNA-binding transcription factor Pcr1): pcr1delta (deletion, microscopy) PMID:9585506
- hsk1 (Dbf4(Dfp1)-dependent protein kinase Hsk1): hsk1-1312 (amino_acid_mutation, Not assayed or wild type, microscopy) PMID:11027263
- sla1 (La-motif domain-containing protein): sla1deltaC229-298 (partial_amino_acid_deletion, Not assayed or wild type, microscopy) PMID:14665462; sla1-R256E,R257L (amino_acid_mutation, Not assayed or wild type, microscopy) PMID:14665462
- rad21 (mitotic cohesin complex non-SMC subunit Rad21): rad21-K1 (unknown, Not assayed or wild type, microscopy) PMID:11861765
- dsk1 (SR protein-specific kinase Dsk1): dsk1delta (deletion, microscopy) PMID:17362205
- ccq1 (shelterin complex HEAT repeat subunit Ccq1): ccq1-KR54AA (amino_acid_mutation, Not assayed or wild type, microscopy) PMID:29216371
- imp1 (importin alpha family nuclear import signal receptor adaptor Imp1): imp1delta (deletion, microscopy) PMID:39473973
- saf5 (protein saf5): saf5+ (wild_type, Overexpression, cell growth assay) PMID:27388936
- cbf12 (DNA-binding transcription factor, CBF1/Su(H)/LAG-1 family Cbf12): cbf12-395-465 (partial_amino_acid_deletion, Overexpression, microscopy) PMID:23555033
- ump1 (proteasome maturation factor Ump1): ump1delta (deletion, microscopy) PMID:39473973
- swi3 (replication fork protection complex subunit Swi3): swi3delta (deletion, microscopy) PMID:15367656
- cut8 (nuclear proteasome tethering factor Cut8): cut8-563 (amino_acid_mutation, Not assayed or wild type, microscopy) PMID:11084332
- top2 (DNA topoisomerase II): top2delta(42-74)-delta-Sph (partial_amino_acid_deletion, Not assayed or wild type, microscopy) PMID:1332977; top2-1-74/SV-delta-Xba (amino_acid_insertion_and_deletion, Not assayed or wild type, microscopy) PMID:1332977; top2-1-74/SV-delta-Sph (amino_acid_insertion_and_deletion, Not assayed or wild type, microscopy) PMID:1332977; 7 more

Further genes annotated to more specific terms (2):
hsp104, alp7

Phenotype: decreased protein localization to nucleus, with protein mislocalized to cytoplasm
A cell phenotype observed in the vegetative growth phase of the life cycle in which the localization of a protein to the nucleus is decreased, and some of the protein is present in the cytoplasm instead.
Identifier: FYPO:0004056
Synonyms: decreased protein localisation to nucleus, with protein mislocalised to cytoplasm; decreased protein localization in nucleus, with protein mislocalized to cytoplasm; decreased protein localization to nucleus, with protein mislocalized to cytoplasm, during vegetative growth; reduced protein localization to nucleus, with protein mislocalized to cytoplasm
Parent terms: is a protein mislocalized to cytoplasm during vegetative growth; is a decreased protein localization to nucleus during vegetative growth
Child terms with annotated genes: decreased protein localization to nucleus, with protein mislocalized to cytoplasmic foci (1); decreased protein localization to nucleus, with protein mislocalized to cytoplasm during mitosis (1)
